Mitral Valve Dysplasia
Homo sapiens, Harmonizome dataset DisGeNET Gene-Disease Associations

Link: https://www.disgenet.org/browser/0/1/0/C4721438
Set type: disease
Association: gene-disease associations curated from genetic association studies
Measurement: genetic association by data aggregation from genome-wide association and other genetic association studies

Genes (9):
- AGT (angiotensinogen)
- BMP4 (bone morphogenetic protein 4)
- CTNNB1 (catenin beta 1)
- FBN1 (fibrillin 1)
- FLNA (filamin A)
- SMN1 (survival of motor neuron 1, telomeric)
- SMN2 (survival of motor neuron 2, centromeric)
- TAB2 (TGF-beta activated kinase 1 (MAP3K7) binding protein 2)
- TGFB2 (transforming growth factor beta 2)
